Disease: developmental and epileptic encephalopathy 75
Species: Rattus norvegicus
Database: Rat Genome Database disease ontology annotations
Description: A developmental and epileptic encephalopathy characterized by onset in the first months of life of severe refractory seizures, multifocal spikes and hypsarrhythmia on EEG, severely impaired intellectual development with inability to walk, absent speech, and hypotonia with axial hyperreflexia that has material basis in homozygous or compound heterozygous mutation in the PARS2 gene on chromosome 1p32.3.
Identifier: DOID:0112211
Synonyms: DEE75; early infantile epileptic encephalopathy 75; EIEE75; PARS2-RELATED CONDITION
Parent terms: is a early infantile epileptic encephalopathy; is a autosomal recessive disease; is a developmental and epileptic encephalopathy
Evidence codes: ISO sequence orthology

Genes annotated directly (1):
- Pars2 (prolyl-tRNA synthetase 2, mitochondrial): ISO from OMIM; ISO from ClinVar PMID:25629079
